ZNF701 (zinc finger protein 701)
Homo sapiens, ChEA3, ARCHS4 co-expression library

Content: the 300 genes whose expression follows the factor's most closely across public RNA-seq samples

Co-expressed genes (300):
HDGFL1, MAP1LC3P, NFE2L1, CDC42BPB, MDM4, ARF3, U2AF2, USP5, ATXN7L3, CLSTN1, NELFB, KLHL35, NACC1, ATN1, GNB1, PTPA, GANAB, CTCFL, PRPF19, SBF1, APP, MGAT4B, PRKCSH, MINK1, DVL1,
CENPB, ABCB5, GPR141, GAPDHP74, FAM168B, TAOK2, TRAF7, ZC3H7B, DAB2IP, CHMP4B, DYNLL2, CAPNS1, MLLT1, HDGF, EBAG9P1, BTBD2, YKT6, RNF187, POLH, UBA1, YWHAG, INTS1, KIF1C, HDLBP, SCRIB,
PKM, DNAJC5, DNAJB2, XRCC2, TBC1D9B, FKBP10, TCF23, CALM3, RPS27AP14, EIF4G1, GRINA, B4GALT2, HNRNPL, EEF2, SREBF2, UPF1, ZNF562, PLXNB2, PCBD2, QTRT2, FBXL19, CD81, NDST1, NOMO2, CNOT12,
LYST, APH1A, SEC61A1, AP1S1, ZNF137P, SDF4, ZNF486, CDK16, ZNF813, PIP5K1C, LMNB2, ZNF358, MAP7D1, GIPC1, TNPO2, AKT1, MPRIP, GIT1, P4HB, CIC, SPTAN1, OLA1P3, NLGN2, SNRNP70, TIGD1,
MTSS2, MOGS, UBE2M, SPATA6L, KIR3DX1, LAMP1, F2RL3, DCTN1, ZNF320, ANKRD52, RAD23B, HLA-L, MTA1, GIMAP2, OR7D2, ERF, MEGF8, KLC2, HNRNPUL2, MAP4, INPPL1, CARM1, NXNL2, CATSPERG, BAG6,
INO80C, ZNF426, ZNF99, ZNF557, LHFPL5, CTDNEP1, CLUH, ZNF101, SCAF1, SZRD1, PTMS, ZNF598, NUCB1, ACOT11, TRIM28, ATP1A1, ZNF442, SMG5, LRP3, ZNF765, GPR107, SKI, PLCG1, IL12RB1, SORBS3,
AKR1B15, ZNF761, ZNF551, LZTS2, ARHGDIA, FNIP1, HELB, POU5F2, BCL10, HNRNPUL1, ZNF512B, PRRC2A, STAG3L2, CA5B, BCAR1, BCL2L2, GYG1P2, KDM5C, SENP3, CATSPERB, ZNF626, ZNF674, GPC1, SEPTIN14, PRKACA,
ZNF431, MAZ, PPP1R14B, CD151, MYO1C, LLGL1, SLC27A4, ZNF684, GALNT2, ZDHHC8, AP4S1, SMN2, RRN3P1, ATP2A2, CLPTM1, ZNF713, SH3GL1, EYA3, FOXL2NB, GDI1, TRIM73, HTN1, ACTN4, SLC4A2, ABHD18,
ARSG, HYKK, DAG1, ZNF969P, INF2, TIMP2, FSCN1, GTF2IP7, PKD1L2, MAP2K2, GNA11, PLXNA1, HYPK, SKA1, CUEDC1, BSG, TCEANC, PSMD3, NCLN, ZNF664, TYW5, GSK3A, ZNF850, RGPD5, NOP9,
NIBAN2, HNRNPUL2-BSCL2, PCDHGA8, MIER1, FLII, DYNAP, ZNF667, MKRN9P, SSRP1, BLTP2, TLE5, CRTAP, HCAR1, TPTEP1, ANKLE1, AP3D1, GABPB2, TOR1AIP2, HTRA4, SAR1A, PTOV1, ATAD3A, TMEM213, TMEM259, PIK3R2,
IRAK1, LSM14B, NCS1, STPG1, CFAP69, PRDM7, STRN4, ADAM15, NPAP1, TSPAN9, ARRDC3, STAG3L3, ZNF383, LAMB2, CCDC169, DMC1, SLC14A2, SRSF3, P2RX4, RPS6KA4, CCDC122, ZBTB4, ADD1, SLC12A4, LRRC59,
GNB2, TPTE2P2, ZNF619, DLST, YBX1, PES1, BCAS4, PTPRF, ZNF675, FAM168A, XRRA1, SLC39A7, TTYH3, ZNF284, ZNF793, CFAP92, CA5A, DMAC2L, MFN2, TMEM105, TMC2, PPP5D1P, IGFL4, SLFN12L, PRRC2B
